Disease: Abdominal Cryptorchidism
Species: Homo sapiens
Database: DisGeNET, all sources
UMLS: C1563730
Class: Congenital Abnormality

Score 0.3 or more (8):
- INSL3 (insulin like 3)
- ATRX (ATRX chromatin remodeler)
- BCL2L1 (BCL2 like 1)
- CASP3 (caspase 3)
- CBL (Cbl proto-oncogene)
- CHRM3 (cholinergic receptor muscarinic 3)
- GPX4 (glutathione peroxidase 4)
- HSD3B2 (hydroxy-delta-5-steroid dehydrogenase, 3 beta- and steroid delta-isomerase 2)
